Organism: Homo sapiens
Source: Harmonizome dataset HuGE Navigator Gene-Phenotype Associations
Set type: phenotype
Association: gene-phenotype associations by automated GWAS curation
Measurement: genetic association by text-mining

Genes (8):
- COL2A1 (collagen type II alpha 1 chain)
- FGFR3 (fibroblast growth factor receptor 3)
- IDH1 (isocitrate dehydrogenase (NADP(+)) 1)
- IDH2 (isocitrate dehydrogenase (NADP(+)) 2)
- LRCH1 (leucine rich repeats and calponin homology domain containing 1)
- MDM2 (MDM2 proto-oncogene)
- MTHFR (methylenetetrahydrofolate reductase)
- TP53 (tumor protein p53)

Gene list: Chondrosarcoma
A connective tissue cancer that has_material_basis_in cells derived from transformed cells that produce cartilage. (Human Disease Ontology, DOID_3371)
